Kidney genes, dataset: 6hjh
Homo sapiens, Enrichr library Enrichr Users Contributed Lists 2020

Set type: gene lists contributed by users
Resource: https://maayanlab.cloud/Enrichr

Genes (304):
PSCA, TMEM116, SLC16A7, GATA2, CHMP2B, ANK1, SYN2, NRIP3, SYF2, TRO, SDR42E1, KRT71, NKX2-2, IGF1, SERHL, GDF11, WNT10A, LNPEP, SERPINB12, MEMO1, ADGRL3, RP9, ZPBP2, WDR17, LMOD2,
PLPPR5, FBXL19, DPP10, KRTAP13-4, GZMB, PFKFB2, ATP9B, KCTD4, DDX50, DTNA, KCNK15, KITLG, DBP, CD28, SEC61A1, PER3, RGS9, PCSK9, GPR150, CYP1A1, TRIM72, DLGAP3, EGR3, PTGR2, ANO3,
DBT, TDRD12, PLD1, STARD7, POF1B, NPTXR, ATP6V1B1, CPT1B, CST8, ANKDD1A, CNTN5, ATP2B3, PABPC1, MTCL3, ATP12A, SHROOM1, GLRA2, DPM1, NUDT4, ATP2C1, MATN1, DDX19A, COG3, LIN7A, DNASE1,
FPGT-TNNI3K, SHISA9, MIAT, MAMDC2, SV2C, DERPC, TEF, LHX5, SPHKAP, GRIA4, BTBD16, IPO5, ATXN1, GSG1, RHO, CAV2, DRP2, CNGA4, PAPPA2, TMED7, KL, PDE8B, MIER1, FAM162A, PPP4R3A,
KCNG3, TTLL9, CNR1, SYCP3, TTYH1, CD99L2, FBXO45, RICTOR, ONECUT1, ISL1, SLC67A2, HMGB1, INPP5A, GDPD2, SLC2A4, ART1, ACADSB, SLC4A1, CASQ2, PCLO, FOXA3, AQP4, CHAD, SERPINB2, CDK13,
LSM6, UBR2, GLMN, STMN2, OSBPL2, SI, CCL22, ASIC5, IRF2, CHRNA4, MRPS18C, RASGRP4, TEX14, ECE2, KLHL20, SMIM5, B3GLCT, RASSF1, HTR2A, HUWE1, SLC24A1, PDE1A, CREG2, DKK3, SULT2A1,
UGT8, WDR47, STAC3, CADM3, TRIM17, SERPIND1, HEPACAM2, CACHD1, DLC1, PTGS2, TRAT1, MYH8, MGA, PMP2, PRRT4, KCNJ3, CMTM5, ANKRD63, MADCAM1, GFRA2, PRRT1, RLN3, GPR6, SLC14A2, SLC7A2,
SCG3, GZMH, PURB, FRRS1L, XPO6, FBXL7, DCX, AFAP1, NF2, SERHL2, AQP5, HAPLN2, CLEC1B, CEP350, CNTN6, TOX3, CDS2, CFDP1, LRRC4, HRH4, DDX19B, TMED7-TICAM2, NR1D2, CCDC78, CCDC184,
NRN1L, KRTAP13-1, FAM209A, ABCG4, ORMDL3, SCN2B, MLANA, SBSPON, SEZ6L2, FOXO1, MAPK8, TRIM63, SMARCA2, KRTAP13-2, REPIN1, LAMP3, SHE, HIPK4, CHTF8, SNHG11, SELP, CRY2, RIF1, TNNI3K, LGR5,
PANX1, GLRA1, MED13, SKA2, TESC, PPM1K, PACSIN1, ZSWIM8, PON1, BNIP1, SMPX, MASP2, MFSD11, SHANK1, LIN28A, GRM7, CDK5R2, CTRB1, PTGDR, TENM2, AIFM2, FAM209B, ERICH3, CHIC2, LHFPL3,
TEKT3, LRRC38, RGS4, DST, ADCY10, LRRC7, TBXA2R, SLC17A7, CREB3L3, KRT25, AP5Z1, DTX1, NR0B2, DUSP9, JUND, RSPO3, ME2, GPR173, CATSPER2, AMBRA1, DSCAM, DARS2, SHD, AGPAT3, GRIK1,
MYOM2, TLX2, MMP9, DSC1, CTRB2, CDKN1B, CCER2, PABPC3, NTN1, NFASC, DPF3, HOXA1, HADH, ID4, CST11, GABRR1, NOL4, LRTM2, CEP170, TLE6, RAP2C, MAPK10, HERC1, MTMR3, ABCA8,
ATG5, HRH2, AADAC, ST6GAL1
